acarbose
Homo sapiens, DSigDB

Evidence: approved drug, PubChem bioassay activity

Targets (6):
- AMY2A (amylase alpha 2A)
- JAK2 (Janus kinase 2)
- AMY1A (amylase alpha 1A): IC50 0.996 uM
- GAA (alpha glucosidase): Potency 4.4668 uM; Potency 5.0119 uM; Potency 6.3096 uM; IC50 5.0 uM
- MGAM (maltase-glucoamylase)
- ESR1 (estrogen receptor 1): Potency 2.6603 uM; Potency 16.9301 uM; Ratio Potency (uM) 18.2629 uM
